Regulon: WRKY71 binding targets (part 2 of 2)
Species: Arabidopsis thaliana
Database: Plant Cistrome DAP-seq (O'Malley et al. 2016)
Family: WRKY
Product: WRKY DNA-binding protein 71
GEO sample: GSM1925732
Assay: DAP-seq on native, methylated leaf genomic DNA
Peaks: 9533
Target rule: peak summit from 1,000 bp upstream to 200 bp downstream of the gene start

Genes with a peak near their start, continued:
AT5G64540, AT1G07200, IDD1, AT4G27657, AT5G41300, AT5G60010, SYN4, OFP17, AT5G52390, AT1G45170, AT2G20142, DFR, AT2G25737, AT4G09360, AT3G61545, AT1G30755, DPB, AT1G80450, AT5G13940, PAPS2, AT5G66675, AT2G17036, NIP5;1, ROPGEF4, AT2G39420,
LPA1, AT1G24230, AT4G31000, AT3G05540, AT1G35537, BGAL12, RPL12-C, RLK1, AT3G44180, AT1G42430, ADR1-L1, AT3G58940, AT2G16595, AT4G16563, CYP71B14, MLO12, AT2G36690, AT4G18501, AT5G50130, DLAH, LQY1, ENGase85A, iqd21, AT3G07055, AT2G42660,
AT2G37320, OPT6, AT1G68680, AT4G13615, AT3G18250, RSH4, CRK13, AT5G57747, AT5G03370, AT3G56610, HR3, AT2G24600, CRK6, TOM22-V, AT5G09630, ILL3, AT4G16800, AT3G58320, YSL7, AKRP, AT4G37180, AT1G69900, ABCC12, AT2G33930, MEF3,
PPC1, MEB2, AT3G13440, AT5G10890, AT3G62850, CSLA02, NRT1.1, SYP32, AT4G14810, AT2G05140, STN7, TPR10, PIP5K3, AT1G13680, AT1G56120, CYCD3;3, AT5G18210, AT2G35410, AT4G25580, AT5G52810, CLE18, CYP82C3, AT2G14160, MYB98, AT1G65900,
AT3G16565, AT5G53030, AT2G03850, AT5G39850, LACS4, AT5G25050, GLR2.5, AGL71, NPL41, AT3G28700, EML1, AT3G46730, IIL1, SEP1, AT1G72141, AT4G09780, AT5G64400, AT3G55677, AT4G15563, AT1G72120, AT5G57535, MIR173, AT3G16552, AT5G17110, SUB1,
AT2G19740, AT1G09370, AT2G30020, AT5G18360, AT1G62110, AT1G26690, AT1G52710, AT5G42325, AT3G22800, WRKY15, LHCB2.1, AT5G25470, AT3G50845, AT2G32220, PLDGAMMA1, AT3G45050, AT5G65495, MYB107, DHAR3, AT2G02730, AT1G17600, SERK5, AT3G15548, LBD5, PR4,
MIR393a, AT1G07310, AT3G50751, AT5G62440, CWINV2, AT1G45238, AT2G29910, AT3G01331, PC-MYB1, AT5G55600, NOXY2, AT1G75140, AT1G28710, PHT1;2, AT1G08340, AT1G68872, AT3G49370, AtIPCS2, AT5G58740, AT2G32340, AT5G08310, AT4G02250, AT5G10830, AT3G47110, OTP87,
ILA, XT2, AAP1, AT3G10750, SZF1, AT4G27120, AT1G11060, AT4G26290, AT4G23460, PnsL4, AT3G43420, MSRB2, AIR12, AT3G48440, AT5G43440, PP2-B5, AT5G49555, AT5G19970, AT5G55132, AT2G29920, AT4G20460, TBL45, AT5G23989, AT1G13605, AT1G30550,
REM1, LCR27, FRU, KT1, AT3G29970, AT3G52105, AT1G21520, AT2G41835, AT4G38480, AT4G20830, AT5G59330, PMT6, AT4G32105, AT5G40460, AT3G27400, AT1G65720, GSR2, AT3G55252, AT4G25890, PLDBETA1, AT5G59490, AT2G04500, AT2G34000, AT5G53742, CAF1b,
AT3G49130, AT5G28310, NCS1, AT3G11500, AT3G17850, AT3G15240, AT3G23171, CRK32, WRKY22, G6PD4, AT5G45745, CYP96A13, AT3G19800, AT4G35380, AT5G10690, AT3G20160, RIN4, IAA2, AT2G21010, AT1G73885, AT3G03828, AT5G25260, AT3G45420, AT3G55735, SS2,
AT5G09270, AT5G38905, AT4G01780, IREG3, HB4, iPGAM2, AT3G17920, AT5G63490, AT4G05160, LUT2, MIR780, AT3G17080, AT3G49610, AT1G65481, AT3G15518, AT1G72125, AT5G60250, AT2G39410, RALFL27, sks10, NodGS, FRK1, AT1G74790, MTHFR1, AT3G09490,
AT5G37840, AT2G40010, OPCL1, AT5G03390, WAKL6, HB25, AT5G58750, AT2G35859, AT5G57790, AT1G34570, NF-YB2, GRF11, AT1G16100, IRX1, FH4, AT3G09000, AT4G17940, SYP42, AT5G60270, AT5G17680, AT1G13480, AT2G01560, AT2G28960, AT3G23320, ATL15,
AT2G20110, PnsB4, AT3G48220, AT3G01230, AT3G51450, AT1G19880, AT3G61550, AT5G61470, AT1G45015, CRCK1, AT4G32360, AT2G31335, STOP1, PUP8, AT3G26910, RPL24A, AT2G41160, CSLG2, MYB1, AT3G43890, LCR22, RLP9, AT3G01830, AT1G14820, CKB3,
AT2G20805, AT2G28590, GLX2-4, AT2G37310, AT1G55980, AGL66, AT3G23390, AT1G61610, AT4G26480, AT2G40008, AT1G51890, AT4G09110, AT4G10860, AT3G52700, AT5G51590, AT1G13380, AT4G25030, ROP9, RLP30, ATG8G, OASA2, AT2G40113, AT3G09930, BSL1, AT5G44580,
CS26, AT4G00905, AT5G60720, AT1G02410, AT4G37700, AT1G54880, AOX1A, AT5G39581, COX17, AT1G15670, VCL1, AT4G35170, AT2G22820, AT4G24310, AT5G25320, OPT9, AT1G74990, AT2G22880, GRP9, AT3G24190, AT3G57470, AT1G29670, AT5G57500, AT2G06025, AT1G63820,
AT5G66480, CYCB2;4, AT5G47635, AT3G16940, PERK10, AT3G60370, AT1G72880, MUB4, AT4G09840, AT1G58225, CINV1, AT2G16592, AT1G15450, RECA1, TLP9, CYCD2;1, CAM9, PGR5-LIKE A, AGP16, AT3G44800, RWA2, AT5G40960, RLP2, AT4G39820, HRB1,
AT4G02200, AT3G23690, ATL2, HSL1, AT1G45246, AT5G07770, AT5G45660, FRO3, AGP2, AT5G22530, AT4G29780, ddf2, MYB10, AT3G04590, bZIP2, AT5G41280, HAP8, HAC4, SAL2, CEN2, AT4G17690, AT3G21351, AT1G55365, AT1G60380, GATL2,
AT5G65950, AT2G38870, AT1G29060, AT3G18790, BBX30, AT1G24240, DUR3, AT5G60750, AT4G27480, AT1G71070, AT1G75870, NUDT7, AT5G13360, LACS3, VTC5, AT5G27495, AT2G31730, AT5G61100, AT2G26970, AT5G40590, AT2G34950, LYK5, HVA22J, AT1G04990, AT5G67020,
AT5G46650, ABCB17, AT2G36695, AT1G47370, PER4, CCS52A2, AT2G39710, MIR391, AT3G13594, AT5G03320, IOS1, MPK4, WRKY40, P4H2, AT1G36060, AT3G61763, AT2G01740, ROPGEF5, AT5G53050, AT5G45020, UPS3, AT3G01961, GCS1, AT3G22850, EXPA23,
AT1G76450, HA7, AT5G28830, PP2-A5, AT2G15340, AT5G58787, AT3G22530, AT3G42970, AT1G52530, AT4G16080, SYP121, MIM, AT3G51360, AT3G02430, LFY, CYP81D3, BZIP17, MEE47, ATHM2, AT4G34450, sks8, AT2G35680, ELF4-L1, AT5G54170, AT5G57000,
AT2G04300, AT5G22545, VSR4, WNK7, EDS5, AT1G55450, LUL4, AT1G28740, AT3G57620, AK-HSDH I, LBD11, AT1G74770, AT5G27440, AT3G13000, MEE66, AT2G38152, AT4G17910, BG1, AT3G48640, AT5G19700, AT2G44600, AT4G33080, CYP81K1, AT5G19221, AT3G14060,
AT1G45229, AT2G38823, AT5G11940, TTA1, AT1G51620, AT1G04360, AT5G54760, PUB24, AT3G16180, AT4G22530, FdC1, AT4G16530, PERK11, RCD1, GER1, AT3G45410, AHP5, AT1G55750, AT3G63070, AT5G10740, AT2G33900, AT2G23820, AT4G38350, AT3G26934, AT3G28810,
LYM2, AT1G01115, AT5G63020, AT3G26930, AT3G21940, ACS5, AT3G60290, AT1G72110, AT5G11140, AT3G02500, AT4G36140, AT3G58060, ARF2, AT4G08360, AT1G74870, AT1G33900, UGT71C5, PUB43, AT3G48600, AT3G11505, AT3G46680, AT2G30000, LYK4, AT3G01326, SIEL,
SRF8, SOBIR1, AT4G13550, CYP705A19, AT4G28150, AT2G29220, AT3G54925, AT4G03020, AT4G36945, AT2G07180, AT1G49032, HAM2, AT1G03820, AT1G73970, AT1G65690, AT2G46735, AT2G44430, AT5G07940, AT5G64120, SYTD, AT4G13500, AT1G13310, APRR6, AT5G40540, AT3G22250,
AT1G18390, AT2G04070, AT2G27420, SYP111, AT2G20350, AT5G61120, AT3G07030, ATL3, AT2G44370, AT4G16355, RDUF1, AT1G19390, TOP1BETA, MIR168a, AT5G25450, AT5G44910, AT4G22620, AT5G02670, AT1G62320, AT2G39540, OASA1, AT5G49945, AT1G44160, AT1G02610, MSL6,
AT3G19360, AT4G34180, AT1G27921, MYB16, AT1G27180, AT1G61270, AT4G05250, GAUT7, PUB54, NUDT4, LARP1a, TOC34, MIR845a, SLP1, AT4G19970, AT3G21960, AT4G25290, AT2G15640, AT1G56380, AT5G25270, AT3G58310, GSTU3, AT4G26380, AT5G48440, AT1G68945,
AT1G63530, ABC1, NRAMP5, SAP5, ZAC, AT1G53635, AT2G35260, EMB3123, AT5G43755, PAP9, AT1G27470, AT3G44805, RLP36, RLP38, AT1G72220, FRS2, AT5G42420, AT4G11900, AT1G21380, AT5G03020, WAKL4, TBL15, AAT1, AT5G54620, AT3G51330,
AT5G04045, SRS5, AT2G30850, GLOX1, EDA39, AT2G42020, AT4G36960, AT2G35880, AT5G58610, AT1G64870, AT1G54355, AT4G11950, AT5G11880, AT2G18970, AT5G67010, CRK14, AT2G34315, AT5G04310, AT2G25250, CLPP5, AT5G03380, AT2G28970, WRKY29, AT1G51823, AT1G09170,
SETH2, AT5G06125, ATPQ, AT5G13950, AT3G17140, AT5G11500, Nek7, LCR12, AT5G64180, AT5G49000, AT2G18690, AT1G79570, AT5G59410, AT1G72290, CPK22, AT1G05894, AT3G50160, ATHAL3B, AT2G35910, AT5G44375, AT3G45660, AT1G12030, TTL4, AT3G53600, AT3G04600,
AT3G12900, AT5G46070, RAP2.7, AT2G36550, LCR23, AT1G13485, AT2G35030, AT3G10250, DCP5, AT1G74610, CNX5, AGL44, AT1G03660, AT2G41090, AT1G11320, AT1G47497, IDN2, AT3G09960, AT1G08210, AT5G48657, AT4G03443, RTFL11, AT1G22570, AT1G72060, AT4G11630,
EXO70C2, AT4G22635, LCR38, MOT1, AT1G49870, AT1G57700, AT4G28420, AT4G20470, AT5G58784, AT5G36930, RLP11, AT1G05140, AT5G02680, CCR1, NEK5, AT5G66490, AT1G06700, ACA1, VMA10, AT3G49400, TT8, AT1G05950, AT1G76350, TPPC, AT4G24090,
AT5G38440, ASB1, LBD1, AT3G13432, AT1G53366, AT3G09050, AT3G61560, AT5G44990, RGF2, LRB1, ATAUX2-11, AT3G10020, ENP, AT1G33430, ASA1, AT4G09120, ICK6, MC2, SCL28, NS1, AT2G28270, AT1G01980, AT5G15265, AT3G15550, AT5G25422,
CAM2, AT5G59500, AT5G11360, ROPGEF11, AT3G29680, SVL2, AT1G06137, AT1G72855, AT1G74840, ATSYTF, AT3G60850, AT5G24250, AT5G10530, AT3G19010, RAB1A, AT1G59570, IPK1, RK2, AT2G18770, AT1G22200, ML3, AT4G34380, AT4G30640, FH19, AT4G03565,
BIR1, AT4G16650, AT2G15010, AT3G52748, MIR166f, AT1G50730, AT3G15120, AT1G19430, AT3G61840, ECA2, ANX1, AT1G03290, AAE18, AT5G40970, AT1G20770, AT1G72860, AT2G43371, AT4G27300, AT3G07510, Kin3, AT3G46280, sks4, AT4G33560, AT3G05390, AT1G78410,
AT1G77890, RKF1, AT3G07500, PUM13, AT2G01600, AT3G27845, AT5G37485, G-TMT, AT4G01270, AT1G30930, AT4G22310, PDLP4, PAKRP1, AT1G66080, AT1G20310, CSLA14, AT1G63522, MIR407, RHF1A, AT1G05085, AT5G25860, AT5G42830, AT2G15292, AT1G26410, AT3G54790,
AT5G55055, CYP72A8, AT3G07440, HEMA2, KDR, AT1G53120, AT2G39960, AT5G56570, AGP6, AT3G12410, TRM18, CRL1, AT3G27325, NAK, AT1G56050, RLP56, AT5G44550, SULTR3;2, AT5G28630, AT4G31930, AT2G02610, WOX4, AT3G10415, AT5G18500, SCRL12,
PSKR2, AT5G53486, emb2726, AT3G52285, SUVR2, AT3G58610, AT1G67540, AT4G17998, AT3G27420, AT3G16700, SYP131, WRKY72, AT5G14850, LCR43, ATPMEPCRC, AT2G39580, AT4G30020, AT2G43720, AT5G60570, AT5G32450, AT2G37820, AT1G25460, AT5G53110, AT5G06370, AAC2,
AT4G13330, AT1G61370, ALG10, AT1G16360, AT1G53633, AT5G55560, AT3G62190, AT2G18940, AT1G53330, NAC023, AT1G23780, AT5G67340, AT3G48745, AT5G67411, SHA1, SAP10, AT3G19660, AT4G23440, ADF8, AT1G54460, AT3G46110, AT3G24065, AT1G06170, AT5G15880, AT4G17250,
AT1G24010, AT1G06330, DL1B, AT3G55050, AT1G75860, UBC16, AT1G01100, U2.2, AT5G65480, TPR13, DEK1, MYB4R1, sks9, SPPL4, AT4G23090, AT1G17640, XGD1, AT2G36580, AT1G64385, UTr7, AT5G59190, AT5G06380, AT3G22030, AT3G54800, AT3G08910,
AT1G04500, AT5G14700, AT5G33330, AT4G23520, AT3G18060, AT4G10720, ANL2, WNK2, TAF4B, AT4G38820, AT2G41178, AT1G27330, AT2G42060, EMB2766, DEL1, 2A6, AT1G68730, TCP20, AT1G61710, AT4G11393, CHR1, AT1G70949, AT1G15840, AT3G02590, FDM1,
AT2G22030, AT1G79620, LAG13, AT3G10090, AT5G04730, AT5G22680, AT2G35250, PDX2, ABCB4, GA2OX4, ATMND1, AT1G23201, AT5G60280, AT3G46140, AT3G47800, AT3G48180, AT3G19630, ZAT11, MO1, AT2G32235, AT5G51410, SUS1, AT1G05450, AT5G06120, APTX,
NVL, RKD3, AT4G11930, AT1G67330, AT2G33910, AT5G10695, AT4G14450, AT3G14740, AT5G55550, PDIL1-5, ERO1, AT3G56060, AT4G28380, AT1G76120, CRK19, AT3G09480, PEP7, AT1G28830, AT3G03670, AT5G56560, GER2, AT3G13560, AT3G45180, AT3G02010, AT1G28840,
AT1G51370, AT5G11830, RPS2, AT5G63195, YSL3, AT3G22690, RAV2, CCX4, AT3G27090, AT3G17410, AT1G67270, AT1G19210, AT2G15780, MIF3, SD1-29, At17.1, AT4G33910, IAGLU, AT5G10880, GLB1, AT1G02405, EXO70E2, AT1G10040, AT1G61620, GSTU23,
AT5G62130, AT5G57400, AT2G25950, SPI, AT2G29995, AT4G17612, PRP40A, AT1G55240, AT4G39230, RLP4, CYP81D7, CCR4, AT2G46535, AT2G28010, AT4G03290, AT4G03480, AT1G22330, PHT1;9, AT3G44230, AT5G24220, Cpn60alpha2, MIR864, AT3G17780, AT5G12420, AT1G27890,
NAXT1, AT2G15830, PUP18, AGB1, IDL3, AT3G60090, DIN9, STT3A, CRK15, AT4G24175, APL1, AT1G05710, AT1G09645, NPR3, BBX15, AT3G05545, AT5G59990, AT1G28810, AT5G40980, AT1G69330, AT5G20060, UBP11, AT1G77290, AT5G64100, AT4G01516,
UPS1, PUB17, AT5G39000, AT3G54780, SNOR37-2, AT3G52520, MORF4, WRKY51, AT1G10417, AT1G36970, AT5G44568, AT3G18640, AT3G29152, ROPGEF1, AT2G35390, CYP71B8, AT4G28340, LCR37, AT1G74680, PROPEP2, RIN13, HLL, AT1G06135, LUH, ENODL6,
CYP702A3, AT5G07650, NARA5, AT5G48780, AT3G45670, AT5G64541, AT3G47380, AT3G57460, CRK3, RHS12, AGL15, ARI15, AT5G06560, AT5G10150, HPT1, AT5G37450, AT4G36610, GS2, RABA1b, LBD35, UGT71D1, TSD2, AT5G03140, MIR166b, AT2G40920,
AT1G02620, AT5G10560, AT1G10990, HIT1, ACT12, AT1G19380, ATECP31, AT3G15220, AT2G44390, RNR1, AT5G53940, AT3G48420, AT3G06880, SUVR1, HBP1, AT5G15030, AT4G09775, AT3G18450, SKdZeta, AT1G77655, LCR48, AT5G04780, AT2G33170, CNGC17, AT5G14860,
AT5G56452, AT5G44400, AT5G44600, FQR1, AT5G10820, RANBP1, AT4G18205, MIR414, 3BETAHSD/D1, GBF1, LCR47, AT4G15070, BBX8, AT5G46874, AT2G20830, AT5G52140, AT1G67910, AT1G49030, AT3G55710, NDL2, CHX16, AT3G01620, AT1G61475, AUX1, AT3G61160,
AT3G46840, AT1G24330, AT4G36390, AT4G01740, AT5G26050, AT5G46950, AT4G27850, AT3G51340, AT1G60783, AT1G24420, AT4G24290, CMPG2, LOL2, MYB41, AT3G04170, AT3G15251, AT3G21338, TI1, AT2G24693, AT5G12120, VLN4, AT1G13609, AT1G28790, AT3G54190, BGAL16,
AT1G68140, AT1G66830, AT1G33970, AT5G57510, AT5G39365, AT2G19790, AT3G48570, AT5G35526, AT1G28970, AT1G16225, AT3G47050, GSTU10, XLG2, AT2G47690, AT3G03500, ESP, UGT71C1, CRK24, APC8, SAG20, RAC6, AT1G55270, AT1G70209, AT3G22845, AT5G07135,
AT1G63730, SEC1B, AT2G26240, AT3G06142, AT5G55131, RLP21, AT3G01820, TRFL10, AT3G58600, COPT6, AT1G53625, SC3, AT1G04420, AT3G61035, EMB3137, AT3G06210, AT4G02325, TT10, AT5G19670, AT1G17160, AT4G14615, AT5G08430, IDL1, LCR26, AT2G10931,
AT3G52610, AT5G15870, VSR5, AT4G20930, AT2G26380, GRP19, AT5G27238, AT3G05550, ZIP11, AT1G02810, ISU1, SPL1, RLP32, pEARLI4, AT3G12340, AT1G50180, SCPL49, AT4G12790, AT1G02475, AT3G18580, ATR2, MIR319a, AT5G10455, AT5G55980, AGO4,
CNBT1, AT3G04545, ACA2, NIP4;2, AT5G37250, AT2G42110, AT3G50790, AT4G11680, AT4G28703, AT1G49020, AT5G22860, AT5G16880, AT3G07190, AT4G25870, AGD1, AT3G62330, AT1G26773, AT1G61750, AT4G20100, AT5G16070, AT3G26020, TRY, AT5G37040, AT3G20460, AT3G44700,
AT4G01735, AGD13, OCT6, AT5G23340, emb2746, LHCB3, VAMP725, AT1G74010, AT3G21080, DL1C, AT1G80831, GAPC1, LSH4, NGA1, GRP2, AT3G04250, AT4G21570, AT5G47710, AT1G04501, AT5G41100, AT4G34550, CRK34, AT3G46616, UXS6, AT3G11825,
AT5G45740, OGG1, MYB50, HIR2, SPS1F, RUS3, MPK20, AT3G21620, AT5G39630, AT3G23175, CIPK13, POLA2, NEK3, WRKY26, AT5G22540, AT1G13550, ADT1, AT3G15630, AT4G22470, AT5G41670, CESA5, AT2G31862, AT1G68470, LEJ1, CRK5,
AT1G45244, UKL2, HOL2, AT5G43180, CSLB01, ATSAC1B, AT5G39090, UCC2, GLR2.1, PNP-A, AT3G54150, ACX5, AT1G28980, AT5G58720, AT1G63740, AT1G66780, AT4G19220, AT2G26190, AT4G32960, AT2G23321, AT4G21720, AT3G09040, AT1G51870, AT1G11370, ATM1,
AT1G17500, CYP706A1, AT4G24130, CYCD4;1, AT2G33350, HMGB4, AT5G05710, MED10A, AT5G66390, AT3G25610, AT2G16594, AT1G70810, PRS3, CRK41, AT5G20050, AT1G55460, CBP60G, AT1G33230, WRKY50, AT5G11325, AT3G45390, AT5G55100, HXK2, AT4G33830, AT5G18370,
AT3G63380, TPP, BPC3, AT2G06090, PIP5K9, AT3G13662, LCR39, GEA6, LDOX, AT2G28755, CSLD5, AT4G18950, AT5G44350, AT2G33950, HTB9, PUM25, AT3G54500, CYP705A12, GRP2B, AT4G24710, MYB64, AT4G31985, MEE44, AT3G52710, ORP3C,
AT3G20360, IAA30, AT2G33140, PP2-A8, IPT7, AT5G06740, PP2CG1, AT2G32450, AT5G14980, AT3G03700, AT3G27930, SAG24, AT5G50120, UGT78D2, AT2G08986, AT2G33940, ARI16, AT5G24940, AT2G36180, AT2G27590, PPI2, ABCG41, AT5G27760, AT1G55928, RABA1e,
AT3G62220, WRKY19, AT1G26470, PCS2, AT1G71740, AT1G06260, UGT84A2, AT2G36255, AT4G30370, AT1G65845, AT2G04690, AT1G77525, GSTF7, AT3G49540, AT4G24644, AT5G10605, AT1G61480, PLL5, AT5G60400, ELC-Like, AT2G36210, AT2G24130, MIR158a, AL4, TBP1,
AT1G22651, AMT1;1, AT2G22320, AT1G10745, SK32, AT4G09130, AT4G22980, AT3G01323, PSY1, AT3G13030, OASC, HO4, EDA8, AT5G14210, AT2G30985, AT4G36430, AT3G13800, AT5G35200, FMO GS-OX5, AT1G30020, GRXC1, TET13, AT5G26830, AT1G30660, AT1G12020,
AT1G60900, CYP71B24, HBP5, AT2G16530, EP3, CERK1, AT5G35930, AT1G26390, CR4, AT1G51790, PTAC15, AT3G09630, AT3G42550, AT1G04645, AT1G56460, AT3G29034, AT2G27389, NUDT6, AT1G70650, VPS26A, IGMT2, AT3G29785, HIK, Fh5, TAP46,
AT5G15260, AT2G44200, AT5G54370, AT2G19210, AT4G38781, AT1G17230, AT5G22920, UMAMIT37, GH9B16, CM2, AT1G24440, ADSS, ASG7, LCR29, OFP4, AT2G03821, AT4G08555, emb1513, AT1G70970, AAO3, AT1G26430, SEN2, AT3G59110, AT2G01480, EIN4,
ALAAT2, AT4G11521, AT1G34392, AT1G11785, AT2G47630, CDC45, AT5G45760, AT1G23510, AT1G33250, ELF5A-3, CEF, AT4G16162, MYB15, CBL6, CYP81D8, MYA1, CCP3, AT5G44660, AT3G08920, AT5G10540, AT5G56075, AT4G14350, AT5G41680, IPK2a, ACLA-1,
ACO1, AT5G58090, AT3G17150, ERF53, SPL12, HAG2, CRK28, AT1G65907, AT4G33985, AT4G38550, SPT42, AT4G12617, AT1G20515, AT3G19020, ICK3, KIPK, SWI3C, AT5G48605, AT3G23160, AT5G47860, AT3G04854, AT3G55646, AT5G59060, AT5G26760, AT4G12010,
CDEF1, AGL97, SAG21, GRF6, PCAP1, AT1G67460, AT3G48140, IQD23, AT4G31960, LCR25, AT3G11745, CRK2, TOR, AT3G52580, TRX2, AT5G58530, GLIP4, AT4G23515, AT5G01430, AT1G23330, LOX3, AT3G55410, AT4G24300, SIP1A, AT2G23520,
AT1G23170, AT5G03580, AT1G14688, AT1G65541, MSRB9, AT1G09195, AT3G26010, CZF1, GLR1.3, AT3G12620, AT4G26940, AT1G06790, AT1G27020, AT5G65920, PUM6, AT2G16220, KUP6, AT4G11000, AT3G61389, AT1G23000, AT5G67410, AT3G57540, AT3G15430, AT2G20784, RPB5E,
SUVH4, AT1G30730, AT5G66590, HAE, AT5G64850, RLP13, PLC1, NRT2.2, OTP80, AT1G12010, AT1G51805, AT1G73530, AT5G60000, AT1G55690, AT1G01540, CYP71B23, AT2G01790, AT5G44820, ABA2, IQD24, EPF1, PSD1, AT3G59800, AT2G44290, CYP71B7,
AT5G61330, MPK6, AT3G58960, WRKY33, RLP15, AT4G19380, AT3G61280, FUT4, AT1G18290, AT1G03740, AT3G58770, CLE1, AT5G43960, AGD2, LCR9, AT3G15130, BAM4, AT3G01730, AT5G08350, AT4G39900, AT4G25900, AT3G45330, AT2G04390, TEJ, smB,
AT5G46780, AT3G62200, AT5G43401, ABCA7, AT5G11370, AT1G78190, BSU1, AT3G45790, AT5G38250, AT5G28320, AT3G09510, AT1G70740, AT1G66440, AT5G66260, AT4G32460, SMZ, AT5G42905, GB1, AT1G70185, AT3G27990, CARA, AT5G44065, AT4G25390, AT2G39980, AZG1,
AT1G13000, AT2G40020, AT1G26771, PP2-B14, ARSK1, AT5G40860, U2.5, AT5G57820, AT5G05965, SNAP33, EIL1, AT1G03370, AT1G24320, AT4G39838, AT2G28990, HSF A4A, AT2G37670, AT4G26550, AT1G36622, B120, AT3G62988, AT5G10070, mtHsc70-1, AT1G09410, WRKY7,
CLE41, AT5G24240, ABCG28, DAW1, AT4G03965, AT5G55610, AT3G31051, PP2-A3, AT1G52720, AT1G02260, PLL3, AT2G37780, ALPHA DOX2, TRN1, AT3G62080, MYB25, RCI3, AT5G59760, CRK37, AT4G09420, AT5G62770, AT5G47190, AT4G03440, AT1G13010, EDA18,
AT1G66090, scpl26, AT1G02360, AT4G20770, AT3G45200, AT1G51340, AT1G76970, AT1G54775, RBL6, AT3G04700, AT5G14495, ACT11, LCR41, CSN5A, AT5G14260, AT2G40205, U12, AT3G58520, AT2G18162, AT3G25715, ZAR1
